Transcription factor: ZBTB17 (zinc finger and BTB domain containing 17)
Species: Homo sapiens
Database: ChEA3 tissue library, liver
Content: genes co-expressed with the factor in samples of this tissue

Co-expressed genes (300):
INTS11, CCDC9, ZNF335, MIB2, PPP1R12C, CAPN10, MUS81, DCAF15, KLHL17, RABEP2, XAB2, MED24, DHX34, CTDP1, CSNK1G2, ESS2, ZNF282, UBE2M, E4F1, SART1, CLASRP, TRMT2A, DDX41, CXXC1, GMEB2,
SSBP4, DGKZ, TBC1D10B, BRF1, AP5Z1, TBKBP1, MBD3, PTOV1, CEP131, INAFM1, MED15, RFX1, YJU2B, C19orf47, PPP2R3B, PLEKHM2, RHOT2, NPEPL1, STK25, MEN1, PANK4, STRN4, ELL, GGA1, LMF2,
TYK2, RTEL1, TMEM201, CARD9, STK11IP, CTB-50L17.10, TFPT, AGAP3, SF3A2, IFFO1, PNPLA6, DVL1, BICRA, HDAC10, RNPEPL1, TELO2, LEMD2, ABHD16B, TRMT1, FAM50A, RBM42, DUS3L, PPP1R37, ZNF777, TMEM259,
UBE2J2, MIER2, USP19, ZNF513, NCAPH2, GPS1, TBL3, KMT5C, ERCC2, SLC12A9, FAAP20, CTBP1, GTF2F1, VPS16, MYO9B, SAMD1, TEPSIN, CACTIN, RNF31, PPAN, ATAD3B, HSF1, CPSF1, GNB2, EIF3G,
MAP3K10, P2RY11, PACS2, GAK, DEAF1, INPP5E, FBRSL1, MAP3K6, FBF1, C1orf159, C11orf68, IPO13, PRKD2, CDC37, RPL28, BAP1, MED25, TAOK2, TJAP1, NOC4L, PHRF1, LZTR1, ZDHHC8, ZNF628, IRF3,
PIDD1, PKN1, DAZAP1, DENND4B, CCDC61, INO80B, FBRS, BTBD2, ZNF865, DGKQ, FASTK, RANBP3, SBNO2, ABHD17A, ARHGDIA, PTPN23, CLCN7, UCKL1, SCAF1, STX4, FKBP8, CHTF18, PRKRIP1, PRR14, ZNF579,
RFXANK, TECPR1, RNF40, POLRMT, CABIN1, CAPN15, EML3, PPP6R1, MAN1B1, MAP2K2, SLC26A11, TRIM28, TRABD, DOT1L, STX10, SRRT, RBM10, BCL2L12, HGS, TUBGCP6, SGTA, MAP3K11, SUGP1, SRM, PCBP4,
CSNK1D, ZNF598, ABCC10, FAAP100, AKAP8, CCDC124, AKAP8L, TAB1, KRABD3, DHX30, EVA1B, MCOLN1, FBXO46, FAM89B, CNTROB, BRAT1, SBF1, NAT9, NCKAP5L, REXO1, RALY, PCED1A, MARK4, RNF126, SMARCA4,
ARFRP1, SIN3B, JMJD6, TARBP2, TAFAZZIN, SH3GL1, USP20, ZNF787, TLE5, AXIN1, SH3BP5L, CDK11B, APBA3, NOC2L, PLOD3, SCYL1, AMDHD2, OGFR, FBXL6, ATAD3A, MED26, ZNF668, B4GALT7, SGSM3, B3GALT6,
DPH7, ZFPL1, DMWD, TSC2, MAP3K3, CC2D1B, NISCH, HDAC5, TBCD, HRAS, ACAP3, ATG4B, TRAPPC14, FLYWCH1, KLF16, RELB, ZNF316, TRMT61A, MEF2B, QARS, WASH3P, WRAP73, CIC, FKRP, DAPK3,
TNIP2, ZFTRAF1, PES1, HYAL2, MAU2, ATP13A1, DCTN1, MIIP, MAP7D1, TESK1, ZNF646, ZNF783, DDX51, ZNF692, DRAP1, ARHGAP4, SLC26A6, ZFPM1, ARFGAP1, MED16, PGS1, U2AF2, FRS3, WASH7P, CSNK1E,
VASP, AUP1, DHX38, TMUB1, FAM131A, EHMT2, KPTN, NECAB3, PIP5K1C, TAF6, RHBDF2, DOHH, ENKD1, CORO1B, ADCK5, KRI1, MYPOP, DUS1L, SYMPK, YJU2, METRNL, WIZ, ANKS3, CC2D1A, IP6K1
